# t63-testes_male_4w

Organism: Rattus norvegicus (genes given as human orthologs)
Source: Harmonizome dataset MoTrPAC Rat Endurance Exercise Training
Set type: tissue sample
Association: gene-tissue sample association by differential expression of gene across tissue samples
Measurement: gene expression by RNA-seq

rat tissue sample identified by [tissue]_[sex]_[age in weeks] (Molecular Transducers of Physical Activity Consortium)

High expression (1):
LCTL
